Organism: Homo sapiens
Source: KEA3, STRING library (part 2 of 2)
Content: functional partners from STRING

Associated proteins, continued:
NET1, NEURL1, NEURL1B, NEURL2, NEURL3, NEURL4, NF1, NFASC, NFATC1, NFATC2, NFE2L2, NFKB1, NFKB2, NFKBIA, NFKBIB, NFKBID, NFKBIE, NFKBIZ, NFYB, NGEF, NGF, NHERF1, NHERF2, NHERF4, NHP2,
NIM1K, NIPA1, NIPA2, NIPAL1, NIPAL2, NIPAL3, NIPAL4, NIPBL, NISCH, NKPD1, NKRF, NKTR, NKX2-3, NLRC4, NLRP3, NME8, NME9, NMNAT3, NMRK1, NMRK2, NMUR2, NOBOX, NOD1, NOD2, NODAL,
NOP56, NOP58, NOS1, NOS1AP, NOS2, NOS3, NOTCH1, NOX1, NOX3, NOX4, NOX5, NPC1, NPHP3, NPHS1, NPM1, NPPA, NPPC, NPSR1, NR3C1, NR3C2, NR4A2, NR4A3, NRARP, NRAS, NRCAM,
NRROS, NRTN, NSD1, NSD2, NSD3, NSF, NSL1, NT5E, NTF3, NTF4, NTNG1, NTNG2, NTRK1, NTRK2, NTRK3, NUAK1, NUCKS1, NUCLEOLIN, NUDT12, NUMA1, NUMB, NUMBL, NUP107, NUP153, NUP37,
NUP50, NUP62, NVL, NWD1, OASL, OAT, OBSCN, OCM, OCM2, OCRL, ODAD4, OGDH, OGDHL, OGT, OLA1, OLAH, OLFM1, OLFM2, OLFM3, OLFM4, OLFML1, OLFML2A, OLFML2B, OLFML3, OMG,
OPA1, OPRL1, OPTN, OR4N5, OR51G1, ORMDL3, OS9, OSGEP, OSGEPL1, OSR1, OSR2, OXER1, P2RY12, P2RY13, P4HA1, P4HB, PAAF1, PABPC1, PABPC1L, PABPC1L2A, PABPC1L2B, PABPC3, PABPC4, PABPC4L, PABPC5,
PACRG, PADI2, PADI4, PAF1, PAFAH1B1, PAG1, PAH, PAIP1, PAK1, PAK2, PAK3, PAK4, PAK5, PALS1, PALS2, PANK1, PANK2, PANK3, PANK4, PAPLN, PARD3, PARD3B, PARD6A, PARD6B, PARD6G,
PARK7, PARL, PASK, PATJ, PATZ1, PAX6, PBRM1, PCCB, PCNA, PCSK1, PCSK2, PCSK4, PCSK5, PCSK6, PCSK7, PCSK9, PDCD4, PDE10A, PDE11A, PDE1B, PDE2A, PDE4A, PDE4B, PDE4C, PDE4D,
PDE5A, PDE6A, PDE6B, PDE6C, PDE7A, PDE7B, PDE9A, PDGFRA, PDGFRB, PDGFRL, PDHB, PDIA2, PDIA3, PDIA4, PDIA5, PDIA6, PDILT, PDK1, PDK2, PDK3, PDK4, PDP1, PDP2, PDPK1, PDSS1,
PDSS2, PDXK, PDYN, PDZD11, PDZD2, PDZD7, PDZK1, PDZRN3, PDZRN4, PEG3, PELI1, PEX1, PEX6, PFKP, PFN1, PFN2, PFN4, PGA3, PGA4, PGA5, PGBD1, PGBD2, PGC, PGGT1B, PGK1,
PGM3, PGS1, PHB1, PHB2, PHEX, PHF1, PHF11, PHF12, PHF5A, PHF6, PHF7, PHLPP2, PHOX2B, PI4K2A, PI4KA, PI4KB, PICALM, PICK1, PIDD1, PIF1, PIGA, PIK3C2A, PIK3C2B, PIK3C2G, PIK3C3,
PIK3CA, PIK3CB, PIK3CD, PIK3CG, PIK3R1, PIK3R4, PIKFYVE, PILRA, PIM1, PIM2, PIM3, PIN1, PINK1, PIP5K1B, PITX3, PIWIL1, PIWIL4, PKDCC, PKHD1L1, PKLR, PKM, PKMYT1, PKN1, PKN2, PKN3,
PLA2G12A, PLA2G12B, PLA2G1B, PLA2G6, PLAG1, PLAGL1, PLAGL2, PLCB1, PLCB2, PLCB3, PLCB4, PLCD1, PLCD3, PLCD4, PLCE1, PLCG1, PLCG2, PLCH1, PLCH2, PLCL1, PLCL2, PLCZ1, PLD1, PLD2, PLD6,
PLEC, PLEK, PLEKHA5, PLEKHA7, PLEKHG4B, PLEKHG5, PLEKHH3, PLEKHM1, PLIN1, PLIN2, PLK1, PLK2, PLK3, PLK4, PLK5, PLRG1, PLS1, PLS3, PLXNA1, PLXNA2, PLXNA3, PLXNA4, PLXNB1, PLXNB2, PLXNB3,
PLXNC1, PLXND1, PM20D1, PML, PMPCB, PNKD, PNMA3, PNMA8B, PNPLA6, PNPLA7, POGZ, POLE, POLG, POLR1B, POLR1C, POLR2B, POLR2C, POLR2F, POLR3B, POTEB2, POTEC, POTED, POTEE, POTEF, POTEG,
POTEH, POTEI, POTEJ, POTEM, POU2F1, POU5F1, PP2D1, PPA1, PPA2, PPAN, PPARD, PPARG, PPARGC1A, PPCS, PPEF1, PPEF2, PPIA, PPIAL4A, PPIAL4D, PPIAL4F, PPIAL4G, PPIB, PPIC, PPID, PPIE,
PPIF, PPIG, PPIH, PPIL1, PPIL2, PPIL3, PPIL4, PPIL6, PPL, PPM1A, PPM1B, PPM1D, PPM1E, PPM1F, PPM1G, PPM1K, PPM1L, PPM1M, PPM1N, PPP1CA, PPP1CB, PPP1CC, PPP1R11, PPP1R12A, PPP1R12B,
PPP1R12C, PPP1R16A, PPP1R16B, PPP1R1B, PPP1R2, PPP1R27, PPP1R42, PPP1R8, PPP2CA, PPP2CB, PPP2R1A, PPP2R2A, PPP2R2B, PPP2R2C, PPP2R2D, PPP2R3A, PPP2R3B, PPP2R3C, PPP2R5A, PPP2R5B, PPP2R5C, PPP2R5D, PPP2R5E, PPP3CA, PPP3CB,
PPP3CC, PPP3R1, PPP3R2, PPP4C, PPP4R3A, PPP5C, PPP5D1P, PPP6C, PPP6R1, PPP6R2, PPP6R3, PPT1, PPTC7, PRDM10, PRDM13, PRDM14, PRDM15, PRDM16, PRDM4, PRDM5, PRDM6, PRDM8, PRDM9, PRDX1, PRDX2,
PRDX3, PRDX6, PREX1, PREX2, PRICKLE1, PRICKLE2, PRICKLE3, PRICKLE4, PRKAA1, PRKAA2, PRKAB1, PRKAB2, PRKACA, PRKACB, PRKACG, PRKAG1, PRKAG2, PRKAG3, PRKAR1A, PRKAR1B, PRKAR2A, PRKAR2B, PRKCD, PRKCE, PRKCH,
PRKCQ, PRKCZ, PRKD1, PRKDC, PRKG1, PRKG2, PRKN, PRKRIP1, PRKX, PRNP, PRP4K, PRPF18, PRPF19, PRPF3, PRPF31, PRPF38A, PRPF39, PRPF4, PRPF40A, PRPF40B, PRPF6, PRPF8, PRPSAP2, PRSS12, PRTFDC1,
PSD, PSD2, PSD3, PSD4, PSEN1, PSEN2, PSMA7, PSMB2, PSMC4, PSMC6, PSMD1, PSMD10, PSMD11, PSMD2, PSMD4, PSMD5, PSMG1, PTBP1, PTCH1, PTEN, PTGDR, PTGER4, PTGS2, PTH1R, PTK2B,
PTK6, PTK7, PTN, PTPA, PTPDC1, PTPN1, PTPN11, PTPN12, PTPN13, PTPN14, PTPN18, PTPN2, PTPN20, PTPN21, PTPN22, PTPN23, PTPN3, PTPN4, PTPN5, PTPN6, PTPN7, PTPN9, PTPRA, PTPRB, PTPRC,
PTPRD, PTPRE, PTPRF, PTPRG, PTPRH, PTPRJ, PTPRK, PTPRM, PTPRN, PTPRN2, PTPRO, PTPRQ, PTPRR, PTPRS, PTPRT, PTPRU, PTPRZ1, PUS3, PUSL1, PVALB, PYGB, PYGL, PYGM, QTGAL, QTRT1,
RAB10, RAB11A, RAB11B, RAB11FIP2, RAB12, RAB14, RAB17, RAB1A, RAB1B, RAB20, RAB22A, RAB24, RAB25, RAB29, RAB2A, RAB2B, RAB31, RAB32, RAB38, RAB39A, RAB39B, RAB3A, RAB3C, RAB40AL, RAB42,
RAB44, RAB4A, RAB4B, RAB5A, RAB5B, RAB5C, RAB7A, RAB7B, RAB8A, RAB8B, RAB9A, RAB9B, RABEPK, RABGAP1, RABGAP1L, RABGEF1, RABGGTA, RABGGTB, RABL2A, RABL2B, RAC1, RAC2, RAC3, RACK1, RAD23A,
RAD23B, RAD50, RAD51, RAD51B, RAD51C, RAD51D, RAD54L, RADIL, RAF1, RAG1, RAG2, RAI1, RAI14, RALA, RALB, RALGPS1, RALGPS2, RALY, RALYL, RAN, RANBP1, RANBP2, RAP1A, RAP1B, RAP2A,
RAP2B, RAP2C, RAPGEF1, RARA, RASA4, RASA4B, RASAL3, RASD1, RASD2, RASGEF1B, RASGRF1, RASGRF2, RASGRP1, RASGRP2, RASGRP3, RASGRP4, RASIP1, RASL10A, RASL10B, RASL11A, RASL11B, RASL12, RAX, RAX2, RB1,
RB1CC1, RBAK, RBBP4, RBBP6, RBBP7, RBBP8, RBFOX1, RBFOX3, RBIS, RBL1, RBL2, RBM22, RBM25, RBM3, RBM34, RBM39, RBM8A, RBX1, RCAN1, RCC1L, RCOR1, RCVRN, RDX, REEP1, REL,
RELA, RELN, RELT, REM1, REM2, REN, REPIN1, RERE, RERG, RERGL, RESP18, REST, RET, RFXANK, RGN, RGS1, RGS10, RGS11, RGS12, RGS13, RGS14, RGS16, RGS17, RGS18, RGS19,
RGS2, RGS20, RGS21, RGS3, RGS4, RGS5, RGS6, RGS7, RGS8, RGS9, RHBDL3, RHEB, RHEBL1, RHNO1, RHO, RHOA, RHOB, RHOBTB1, RHOBTB2, RHOBTB3, RHOC, RHOD, RHOF, RHOG, RHOH,
RHOJ, RHOQ, RHOT1, RHOT2, RHOU, RHOV, RIC1, RIC8B, RICTOR, RIF1, RIMKLA, RIMKLB, RIMS3, RIN3, RING1, RIPK1, RIPK2, RIPK3, RIPK4, RIT1, RIT2, RLF, RNASE6, RNASEL, RND1,
RND2, RND3, RNF151, RNF152, RNF183, RNF19A, RNF41, RNF7, RNF8, RNPC3, ROBO1, ROBO2, ROBO3, ROBO4, ROCK1, ROCK2, ROS1, RPAP3, RPGR, RPL10, RPL10A, RPL10L, RPL12, RPL14, RPL18A,
RPL19, RPL21, RPL23, RPL23A, RPL3, RPL30, RPL35, RPL39, RPL7A, RPL8, RPLP0, RPLP2, RPP38, RPS11, RPS12, RPS13, RPS15, RPS16, RPS18, RPS23, RPS27A, RPS3A, RPS4X, RPS6, RPS6KA2,
RPS6KB1, RPS6KB2, RPS6KC1, RPS8, RPSA, RPTOR, RRAD, RRAS, RRAS2, RREB1, RSAD1, RSPO1, RSPO2, RSPO3, RSPO4, RSRC1, RTL5, RUVBL2, RXFP1, RXFP2, RXRA, RYK, S100A12, S100A8, S100A9,
SAC3D1, SACM1L, SAE1, SAFB, SAFB2, SAMD5, SAMHD1, SAMSN1, SAR1A, SART1, SASH1, SASH3, SBF2, SBNO2, SCAND1, SCAND3, SCARB2, SCARF1, SCEL, SCFD1, SCGB2B2, SCGN, SCPEP1, SCRIB, SCYL3,
SDCBP, SDHA, SDHB, SDHD, SDK2, SEBOX, SEC16A, SEC23A, SEC23B, SEL1L, SEL1L2, SEL1L3, SELL, SEMA3A, SEMA4A, SEMA4D, SEMA4F, SEMA5A, SEMA5B, SEMA6D, SENP1, SENP2, SENP3, SENP5, SENP6,
SENP7, SEPHS1, SEPHS2, SEPTIN5, SERPINH1, SERTAD2, SETBP1, SETD1A, SETD1B, SETD2, SETD7, SETDB1, SETDB2, SETMAR, SETX, SF3A1, SF3A2, SF3A3, SF3B1, SF3B2, SF3B3, SF3B4, SF3B5, SFN, SFRP1,
SFXN1, SGK1, SGK2, SGK3, SGSH, SGSM1, SGSM2, SGSM3, SGTA, SGTB, SH2D1A, SH2D1B, SH3GL1, SH3GL2, SH3GL3, SH3PXD2A, SH3PXD2B, SH3RF3, SHANK1, SHANK2, SHC1, SHC2, SHC3, SHC4, SHH,
SIAH1, SIAH2, SIGLEC1, SIGLEC5, SIGLEC9, SIL1, SIPA1L2, SIRPA, SIRT1, SIRT2, SIRT3, SIRT4, SIRT5, SIRT6, SIRT7, SKP1, SKP2, SLA, SLC11A1, SLC11A2, SLC15A3, SLC17A7, SLC18A2, SLC1A1, SLC1A2,
SLC1A4, SLC1A7, SLC25A27, SLC25A4, SLC25A48, SLC25A5, SLC25A6, SLC26A4, SLC2A1, SLC2A10, SLC2A11, SLC2A12, SLC2A13, SLC2A14, SLC2A2, SLC2A3, SLC2A4, SLC2A5, SLC2A6, SLC2A7, SLC2A8, SLC2A9, SLC30A10, SLC30A7, SLC30A8,
SLC33A1, SLC33A2, SLC35F3, SLC37A1, SLC37A2, SLC37A3, SLC37A4, SLC40A1, SLC41A1, SLC45A3, SLC46A2, SLC67A1, SLC6A3, SLC6A4, SLC7A7, SLC9A1, SLC9A2, SLC9A3, SLC9A4, SLC9A5, SLC9A6, SLC9A7, SLC9A8, SLC9A9, SLC9B1,
SLC9B2, SLC9C1, SLC9C2, SLC9D1, SLCO6A1, SLF1, SLIRP, SLMAP, SLU7, SMAD1, SMAD2, SMAD3, SMAD4, SMAD5, SMAD6, SMAD7, SMAD9, SMAP1, SMAP2, SMARCA2, SMARCA4, SMARCC1, SMARCC2, SMC1A, SMC1B,
SMC2, SMC4, SMC5, SMG1, SMN1, SMN2, SMPD1, SMPD4, SMTN, SMTNL1, SMTNL2, SMU1, SMUG1, SMURF1, SMURF2, SMYD1, SMYD2, SMYD3, SMYD4, SMYD5, SNAP25, SNAPC4, SNAPIN, SNCA, SNCAIP,
SNCB, SNCG, SNRNP200, SNRNP40, SNRPA, SNRPB, SNRPB2, SNRPC, SNRPD1, SNRPD2, SNRPD3, SNRPE, SNRPF, SNRPG, SNRPN, SNTG1, SNTG2, SNU13, SNW1, SNX1, SNX15, SNX27, SNX9, SOCS3, SOD1,
SOD2, SOD3, SORBS3, SORCS1, SORCS2, SORCS3, SORL1, SORT1, SOS1, SOS2, SOX1, SOX2, SP1, SP100, SP140, SP2, SP3, SP4, SP5, SP6, SP7, SP8, SP9, SPAG1, SPAG9,
SPART, SPAST, SPATA13, SPATA21, SPECC1, SPECC1L, SPEG, SPEN, SPG11, SPG7, SPI1, SPNS1, SPNS2, SPNS3, SPR, SPRYD7, SPTB, SPTBN1, SPTBN2, SPTBN4, SPTBN5, SPTLC1, SQSTM1, SRC, SRGAP2,
SRGAP3, SRGN, SRPK1, SRPRA, SRRM2, SRRM3, SRSF1, SRSF10, SRSF12, SRSF8, SRSF9, SSH1, SSH2, SSH3, ST13, STAB1, STAC, STAM, STAM2, STARD9, STAT1, STAT2, STAT3, STAT4, STAT5A,
STAT5B, STAT6, STBD1, STIP1, STK11, STK24, STK25, STK26, STK3, STK32A, STK32B, STK32C, STK33, STK38, STK38L, STK39, STK40, STOML1, STRBP, STRN, STRN3, STRN4, STUB1, STX11, STX1A,
STX1B, STX2, STX6, STXBP1, STXBP2, STXBP3, STXBP5, STXBP5L, STXBP6, STYK1, STYX, STYXL1, STYXL2, SUGT1, SULT4A1, SUMF1, SUMF2, SUN1, SUPT3H, SUPT6H, SUV39H1, SUV39H2, SV2A, SV2B, SVEP1,
SYF2, SYK, SYN1, SYN2, SYN3, SYNC, SYNE1, SYNE2, SYNJ1, SYNJ2, SYNJ2BP, SYNPO2, SYNRG, SYP, SYT1, SYT11, SYT12, SYT4, TAB1, TAB2, TACO1, TADA2A, TADA2B, TAF4, TAF5,
TAF5L, TAF7, TAF7L, TAGAP, TAMALIN, TANC1, TANC2, TAOK1, TAOK3, TARBP2, TARDBP, TAT, TBC1D1, TBC1D10A, TBC1D10B, TBC1D10C, TBC1D12, TBC1D13, TBC1D14, TBC1D15, TBC1D16, TBC1D17, TBC1D2, TBC1D21, TBC1D25,
TBC1D26, TBC1D28, TBC1D29P, TBC1D2B, TBC1D3, TBC1D30, TBC1D3B, TBC1D3D, TBC1D3F, TBC1D3G, TBC1D3H, TBC1D3K, TBC1D3L, TBC1D4, TBC1D5, TBC1D8, TBC1D8B, TBC1D9, TBC1D9B, TBK1, TBKBP1, TBP, TBX22, TBXAS1, TCERG1,
TCERG1L, TCF20, TCF21, TCF25, TCF3, TCP1, TDRD12, TDRD9, TEAD1, TEAD2, TEAD3, TEAD4, TECPR1, TEK, TEKT5, TEN1-CDK3, TEP1, TES, TESC, TESK1, TESK2, TFAM, TFDP1, TFDP3, TFEB,
TFEC, TFIP11, TFRC, TGFB1, TGFB2, TGFB3, TGFBR1, TGFBR2, TH, THAP1, THRA, TIAM1, TIAM2, TICAM2, TIE1, TIMELESS, TK1, TK2, TLN2, TLR1, TLR10, TLR2, TLR3, TLR4, TLR5,
TLR6, TLR7, TLR8, TLR9, TMED2, TMEM106B, TMEM106C, TMEM117, TMEM127, TMEM163, TMEM165, TMEM175, TMEM230, TMF1, TMOD3, TMPO, TMPRSS6, TMTC1, TMTC2, TMTC3, TMTC4, TMX1, TMX3, TMX4, TNF,
TNFAIP3, TNFAIP6, TNFSF13B, TNFSF15, TNFSF8, TNIP3, TNK1, TNK2, TNKS, TNKS2, TNNC1, TNNC2, TNP1, TNPO1, TNS1, TNS2, TNS3, TNS4, TOMM20, TOMM34, TOMM40, TONSL, TOP3A, TOP3B, TOPBP1,
TOR1A, TOR1AIP1, TP53, TP53BP1, TP53RK, TP63, TP73, TPCN1, TPCN2, TPI1, TPM1, TPM2, TPM3, TPP2, TPPP, TPR, TPST1, TPST2, TPTE, TPTE2, TRA2A, TRA2B, TRADD, TRAF1, TRAF2,
TRAF3, TRAF4, TRAF5, TRAF6, TRAF7, TRAK1, TRAP1, TRAPPC4, TREM1, TREM2, TRIB1, TRIB2, TRIB3, TRIM22, TRIM23, TRIM71, TRIO, TRIP12, TRIP13, TRIP6, TRNAU1AP, TRPA1, TRPS1, TRRAP, TSC2,
TSSK1B, TSSK2, TSSK3, TSSK4, TSSK6, TST, TTBK1, TTC12, TTC16, TTC19, TTC24, TTC28, TTC31, TTC32, TTC33, TTC4, TTC8, TTF1, TTF2, TTK, TTN, TTR, TUBA1A, TUBA1B, TUBA1C,
TUBB, TUBB1, TUBB2A, TUBB2B, TUBB4A, TUBB4B, TUBB6, TUBB8, TUBB8B, TUBD1, TUBG1, TUBGCP2, TUFM, TWF1, TWNK, TXK, TXN, TXN2, TXNDC11, TXNDC16, TXNDC2, TXNDC5, TXNDC8, TXNDC9, TXNIP,
TXNL4A, TXNL4B, TXNRD1, TYK2, TYRO3, TYROBP, U2AF2, UACA, UAP1, UAP1L1, UBA1, UBA2, UBA3, UBA5, UBA6, UBA7, UBB, UBBP4, UBC, UBD, UBE2A, UBE2B, UBE2C, UBE2D1, UBE2D2,
UBE2D3, UBE2D4, UBE2E1, UBE2E2, UBE2E3, UBE2G1, UBE2I, UBE2J1, UBE2K, UBE2L3, UBE2L6, UBE2N, UBE2O, UBE2R2, UBE2S, UBE2T, UBE2U, UBE2W, UBE2Z, UBE3A, UBE3B, UBE3C, UBE4A, UBE4B, UBL4A,
UBL4B, UBL7, UBLCP1, UBQLN1, UBQLN2, UBQLN3, UBQLN4, UBQLNL, UBR1, UBR2, UBR5, UCHL1, UCHL3, UCK1, UCK2, UCKL1, UCP2, UFD1, UGP2, UHRF2, ULK1, UMPS, UNC13B, UNC13C, UNK,
UPK2, UQCRC1, UQCRC2, UQCRFS1, UROD, USH1C, USH1G, USH2A, USP24, USP25, USP30, USP32, USP40, USP6, USP6NL, USP8, UTRN, UVRAG, VAMP1, VAMP2, VAMP3, VAMP4, VAMP5, VAMP7, VAMP8,
VANGL1, VANGL2, VAPA, VAPB, VARS1, VASH2, VAV1, VAV2, VAV3, VCP, VDAC1, VDAC2, VDAC3, VDR, VEGFA, VEPH1, VEZF1, VIL1, VIM, VKORC1L1, VNN2, VPREB1, VPS13C, VPS18, VPS26A,
VPS26B, VPS29, VPS35, VPS8, VRK1, VRK2, VRK3, VSIG4, VSNL1, VSX1, VWA1, VWA5A, VWA5B1, VWA7, VWA8, WAC, WAS, WASF1, WASF2, WASHC4, WASL, WDFY2, WDFY3, WDFY4, WDR13,
WDR25, WDR26, WDR27, WDR31, WDR33, WDR38, WDR45, WDR49, WDR5, WDR59, WDR5B, WDR64, WDR77, WDR88, WDR90, WDTC1, WEE1, WEE2, WHRN, WIPF1, WIPI1, WIPI2, WIZ, WNT1, WNT2,
WNT3, WNT5A, WNT7B, WRN, WSB1, WSB2, WT1, WTIP, WWC1, WWC2, WWC3, WWOX, WWP1, WWP2, WWTR1, XAB2, XBP1, XIAP, XIRP2, XPA, XPO1, XPO5, XPO6, XRCC3, YAP1,
YARS1, YIPF4, YJU2, YJU2B, YKT6, YME1L1, YPEL2, YPEL3, YPEL4, YTHDC2, YWHAB, YWHAE, YWHAG, YWHAH, YWHAQ, YWHAZ, YY1, YY2, ZAP70, ZBTB1, ZBTB10, ZBTB11, ZBTB12, ZBTB14, ZBTB16,
ZBTB17, ZBTB18, ZBTB2, ZBTB20, ZBTB21, ZBTB22, ZBTB24, ZBTB25, ZBTB26, ZBTB3, ZBTB32, ZBTB33, ZBTB34, ZBTB35, ZBTB37, ZBTB38, ZBTB39, ZBTB4, ZBTB40, ZBTB41, ZBTB42, ZBTB43, ZBTB44, ZBTB45, ZBTB46,
ZBTB47, ZBTB48, ZBTB49, ZBTB5, ZBTB6, ZBTB7A, ZBTB7B, ZBTB7C, ZBTB8A, ZBTB8B, ZBTB9, ZCCHC17, ZCRB1, ZCWPW1, ZFAND4, ZFAND5, ZFAT, ZFP1, ZFP14, ZFP2, ZFP28, ZFP3, ZFP30, ZFP36, ZFP36L1,
ZFP36L2, ZFP37, ZFP42, ZFP57, ZFP62, ZFP64, ZFP69, ZFP69B, ZFP82, ZFP90, ZFP91, ZFP92, ZFPM1, ZFPM2, ZFX, ZFYVE1, ZFYVE19, ZGLP1, ZIC1, ZIC2, ZIC3, ZIC4, ZIC5, ZIK1, ZIM2,
ZIM3, ZKSCAN1, ZKSCAN2, ZKSCAN3, ZKSCAN4, ZKSCAN5, ZKSCAN7, ZKSCAN8, ZMAT2, ZMAT5, ZMYND15, ZMYND8, ZNF10, ZNF100, ZNF101, ZNF106, ZNF107, ZNF112, ZNF114, ZNF117, ZNF12, ZNF121, ZNF124, ZNF132, ZNF133,
ZNF134, ZNF135, ZNF136, ZNF138, ZNF14, ZNF140, ZNF141, ZNF142, ZNF143, ZNF146, ZNF148, ZNF154, ZNF155, ZNF157, ZNF16, ZNF160, ZNF165, ZNF169, ZNF17, ZNF174, ZNF175, ZNF177, ZNF18, ZNF180, ZNF181,
ZNF182, ZNF184, ZNF185, ZNF189, ZNF19, ZNF195, ZNF197, ZNF2, ZNF20, ZNF200, ZNF202, ZNF205, ZNF208, ZNF211, ZNF212, ZNF213, ZNF214, ZNF215, ZNF217, ZNF219, ZNF22, ZNF221, ZNF222, ZNF223, ZNF224,
ZNF225, ZNF226, ZNF227, ZNF229, ZNF23, ZNF230, ZNF232, ZNF233, ZNF234, ZNF235, ZNF236, ZNF239, ZNF24, ZNF248, ZNF25, ZNF250, ZNF251, ZNF253, ZNF254, ZNF256, ZNF257, ZNF26, ZNF260, ZNF263, ZNF264,
ZNF266, ZNF267, ZNF268, ZNF273, ZNF274, ZNF275, ZNF276, ZNF28, ZNF280A, ZNF280B, ZNF280C, ZNF280D, ZNF281, ZNF282, ZNF283, ZNF284, ZNF285, ZNF286B, ZNF287, ZNF292, ZNF296, ZNF3, ZNF30, ZNF300, ZNF302,
ZNF304, ZNF311, ZNF316, ZNF317, ZNF319, ZNF32, ZNF320, ZNF321P, ZNF322, ZNF324, ZNF324B, ZNF329, ZNF331, ZNF333, ZNF334, ZNF335, ZNF337, ZNF33A, ZNF33B, ZNF34, ZNF341, ZNF343, ZNF345, ZNF347, ZNF35,
ZNF350, ZNF354A, ZNF354B, ZNF354C, ZNF358, ZNF362, ZNF366, ZNF367, ZNF37A, ZNF382, ZNF383, ZNF384, ZNF391, ZNF394, ZNF396, ZNF397, ZNF398, ZNF404, ZNF407, ZNF408, ZNF41, ZNF410, ZNF414, ZNF415, ZNF416,
ZNF417, ZNF418, ZNF419, ZNF420, ZNF423, ZNF425, ZNF426, ZNF429, ZNF43, ZNF430, ZNF431, ZNF432, ZNF433, ZNF436, ZNF438, ZNF439, ZNF44, ZNF440, ZNF441, ZNF442, ZNF443, ZNF444, ZNF445, ZNF446, ZNF449,
ZNF45, ZNF451, ZNF454, ZNF460, ZNF461, ZNF462, ZNF467, ZNF468, ZNF469, ZNF470, ZNF471, ZNF473, ZNF479, ZNF48, ZNF480, ZNF483, ZNF484, ZNF485, ZNF486, ZNF487, ZNF488, ZNF490, ZNF491, ZNF492, ZNF493,
ZNF496, ZNF497, ZNF500, ZNF501, ZNF502, ZNF506, ZNF507, ZNF510, ZNF512, ZNF512B, ZNF513, ZNF514, ZNF516, ZNF517, ZNF518A, ZNF518B, ZNF519, ZNF521, ZNF524, ZNF525, ZNF526, ZNF527, ZNF528, ZNF529, ZNF530,
ZNF532, ZNF534, ZNF536, ZNF540, ZNF541, ZNF543, ZNF544, ZNF546, ZNF547, ZNF548, ZNF549, ZNF550, ZNF551, ZNF552, ZNF554, ZNF555, ZNF556, ZNF557, ZNF558, ZNF559, ZNF560, ZNF561, ZNF562, ZNF563, ZNF564,
ZNF565, ZNF566, ZNF567, ZNF568, ZNF569, ZNF57, ZNF570, ZNF571, ZNF572, ZNF573, ZNF574, ZNF575, ZNF576, ZNF577, ZNF578, ZNF579, ZNF580, ZNF581, ZNF582, ZNF583, ZNF584, ZNF585A, ZNF585B, ZNF586, ZNF587,
ZNF587B, ZNF589, ZNF592, ZNF594, ZNF595, ZNF596, ZNF597, ZNF599, ZNF600, ZNF605, ZNF606, ZNF607, ZNF610, ZNF611, ZNF613, ZNF614, ZNF615, ZNF616, ZNF618, ZNF619, ZNF620, ZNF621, ZNF622, ZNF623, ZNF624,
ZNF625, ZNF626, ZNF627, ZNF628, ZNF629, ZNF630, ZNF639, ZNF641, ZNF644, ZNF646, ZNF648, ZNF649, ZNF652, ZNF653, ZNF654, ZNF655, ZNF658, ZNF66, ZNF660, ZNF662, ZNF664, ZNF665, ZNF667, ZNF668, ZNF669,
ZNF670, ZNF671, ZNF672, ZNF674, ZNF675, ZNF676, ZNF677, ZNF678, ZNF679, ZNF680, ZNF681, ZNF682, ZNF684, ZNF687, ZNF688, ZNF689, ZNF69, ZNF691, ZNF692, ZNF695, ZNF696, ZNF697, ZNF699, ZNF7, ZNF70,
ZNF700, ZNF701, ZNF705A, ZNF705B, ZNF705D, ZNF705G, ZNF707, ZNF708, ZNF71, ZNF710, ZNF711, ZNF713, ZNF714, ZNF716, ZNF717, ZNF718, ZNF721, ZNF724, ZNF726, ZNF727, ZNF728, ZNF729, ZNF730, ZNF732, ZNF735,
ZNF736, ZNF737, ZNF738, ZNF74, ZNF740, ZNF746, ZNF747, ZNF749, ZNF75A, ZNF75D, ZNF76, ZNF761, ZNF764, ZNF765, ZNF766, ZNF768, ZNF77, ZNF770, ZNF771, ZNF772, ZNF773, ZNF774, ZNF775, ZNF776, ZNF777,
ZNF778, ZNF780A, ZNF780B, ZNF781, ZNF782, ZNF783, ZNF784, ZNF785, ZNF786, ZNF787, ZNF788P, ZNF789, ZNF79, ZNF790, ZNF791, ZNF792, ZNF793, ZNF799, ZNF8, ZNF80, ZNF800, ZNF804B, ZNF805, ZNF808, ZNF81,
ZNF812P, ZNF813, ZNF814, ZNF816, ZNF821, ZNF823, ZNF827, ZNF829, ZNF83, ZNF831, ZNF835, ZNF836, ZNF837, ZNF84, ZNF841, ZNF843, ZNF844, ZNF845, ZNF846, ZNF85, ZNF850, ZNF852, ZNF853, ZNF860, ZNF862,
ZNF865, ZNF875, ZNF878, ZNF879, ZNF880, ZNF891, ZNF90, ZNF91, ZNF92, ZNF93, ZNF98, ZNF99, ZRANB2, ZSCAN1, ZSCAN10, ZSCAN12, ZSCAN16, ZSCAN18, ZSCAN2, ZSCAN20, ZSCAN21, ZSCAN22, ZSCAN23, ZSCAN25, ZSCAN26,
ZSCAN29, ZSCAN30, ZSCAN31, ZSCAN32, ZSCAN4, ZSCAN5A, ZSCAN5B, ZSCAN5C, ZSCAN5DP, ZSCAN9, ZXDA, ZXDB, ZXDC, ZYX

Kinase: LRRK2 (leucine rich repeat kinase 2)
